Gene list: Rho protein signal transduction (GO:0007266)
Species: Drosophila melanogaster
Database: FlyEnrichr library GO Biological Process GeneRIF
Set type: genes linked to the term through PubMed papers that mention both

Genes (21):
shg, polo, tum, vari, sqh, rho, Egfr, pbl, RhoGEF3, G9a, drl, cher, fra, Sema1a, Rho1, RhoGEF2, Wnt5, Miro, gro, Tre1, tsr
